Organism: Mus musculus
Source: miEAA, miRTarBase mature

microRNAs (4):
- mmu-miR-124-3p
- mmu-miR-21a-5p
- mmu-miR-30e-5p
- mmu-miR-425-5p

microRNA set: Peli1
